# GATA2

Organism: Homo sapiens
Source: miEAA, TransmiR Transcription factors precursor

microRNAs (486):
hsa-mir-12131, hsa-mir-6773, hsa-mir-133a-1, hsa-mir-639, hsa-mir-144, hsa-mir-425, hsa-mir-502, hsa-mir-6882, hsa-mir-3202-2, hsa-mir-8059, hsa-mir-3942, hsa-mir-3162, hsa-mir-3142, hsa-mir-5010, hsa-mir-6878, hsa-mir-146a, hsa-mir-6818, hsa-mir-3913-2, hsa-mir-1292, hsa-mir-8066, hsa-mir-1185-2, hsa-mir-130a, hsa-mir-374a, hsa-mir-628, hsa-mir-4745,
hsa-mir-1914, hsa-mir-1302-10, hsa-mir-12136, hsa-mir-137, hsa-mir-342, hsa-mir-6812, hsa-mir-4418, hsa-mir-6801, hsa-mir-612, hsa-mir-4766, hsa-mir-6513, hsa-mir-5690, hsa-mir-874, hsa-mir-6847, hsa-mir-7111, hsa-mir-423, hsa-mir-216a, hsa-mir-5582, hsa-mir-564, hsa-mir-30e, hsa-mir-7852, hsa-mir-933, hsa-mir-4728, hsa-mir-6722, hsa-mir-3615,
hsa-mir-3934, hsa-mir-4673, hsa-mir-218-2, hsa-mir-7160, hsa-mir-1539, hsa-mir-501, hsa-mir-3919, hsa-mir-30a, hsa-mir-21, hsa-mir-4422, hsa-mir-889, hsa-mir-6829, hsa-mir-16-2, hsa-mir-374b, hsa-mir-99a, hsa-mir-181d, hsa-mir-6504, hsa-mir-3124, hsa-mir-941-5, hsa-mir-6863, hsa-mir-7849, hsa-mir-361, hsa-mir-4507, hsa-mir-7114, hsa-mir-6797,
hsa-mir-3945, hsa-mir-4471, hsa-mir-191, hsa-mir-6752, hsa-mir-6779, hsa-mir-3192, hsa-mir-6761, hsa-mir-4666b, hsa-mir-129-1, hsa-mir-6844, hsa-mir-4492, hsa-mir-8075, hsa-mir-6734, hsa-mir-1290, hsa-mir-6873, hsa-mir-7976, hsa-mir-5702, hsa-mir-126, hsa-mir-320b-1, hsa-mir-558, hsa-mir-4289, hsa-mir-1252, hsa-mir-6745, hsa-mir-6849, hsa-mir-3120,
hsa-mir-4690, hsa-mir-500a, hsa-mir-148b, hsa-mir-10395, hsa-mir-3674, hsa-mir-125b-2, hsa-mir-1322, hsa-mir-887, hsa-mir-1200, hsa-mir-5584, hsa-mir-146b, hsa-mir-6823, hsa-mir-7854, hsa-mir-592, hsa-mir-6843, hsa-mir-6728, hsa-mir-1972-1, hsa-mir-6785, hsa-mir-6125, hsa-mir-4455, hsa-mir-4258, hsa-mir-181c, hsa-mir-211, hsa-mir-7112, hsa-mir-5047,
hsa-mir-12125, hsa-mir-125b-1, hsa-mir-186, hsa-mir-4635, hsa-mir-3648-2, hsa-mir-3128, hsa-mir-92a-1, hsa-mir-1185-1, hsa-mir-3138, hsa-mir-922, hsa-mir-3978, hsa-mir-6802, hsa-mir-6803, hsa-mir-3605, hsa-mir-647, hsa-mir-4308, hsa-mir-6759, hsa-mir-2682, hsa-mir-4710, hsa-mir-3189, hsa-mir-95, hsa-mir-4530, hsa-mir-6762, hsa-mir-4684, hsa-mir-28,
hsa-mir-381, hsa-mir-4437, hsa-mir-5087, hsa-mir-3652, hsa-mir-1207, hsa-mir-10525, hsa-mir-551a, hsa-mir-6834, hsa-mir-1205, hsa-mir-6816, hsa-mir-151a, hsa-mir-619, hsa-mir-620, hsa-mir-4504, hsa-mir-4750, hsa-mir-8082, hsa-mir-3193, hsa-mir-10396a, hsa-mir-7705, hsa-mir-5188, hsa-mir-2861, hsa-mir-5093, hsa-mir-4470, hsa-mir-412, hsa-mir-1270,
hsa-mir-4280, hsa-mir-4744, hsa-mir-4257, hsa-mir-421, hsa-mir-4524a, hsa-mir-7855, hsa-mir-4772, hsa-mir-532, hsa-mir-4668, hsa-mir-301a, hsa-mir-6077, hsa-mir-6892, hsa-mir-3680-2, hsa-mir-7850, hsa-mir-5191, hsa-mir-941-2, hsa-mir-454, hsa-mir-582, hsa-mir-1827, hsa-mir-3160-2, hsa-mir-6079, hsa-mir-1184-1, hsa-mir-15b, hsa-mir-1302-6, hsa-mir-663a,
hsa-mir-2116, hsa-mir-941-4, hsa-mir-486-1, hsa-mir-4761, hsa-mir-652, hsa-mir-6869, hsa-mir-6132, hsa-mir-4703, hsa-mir-5705, hsa-mir-548e, hsa-mir-4499, hsa-mir-4276, hsa-mir-646, hsa-mir-6756, hsa-mir-760, hsa-mir-3173, hsa-mir-4256, hsa-mir-221, hsa-mir-1-2, hsa-mir-9898, hsa-mir-6070, hsa-let-7a-2, hsa-mir-1302-3, hsa-mir-12118, hsa-mir-4678,
hsa-mir-29c, hsa-mir-1302-4, hsa-mir-3137, hsa-mir-1538, hsa-mir-4781, hsa-mir-6859-3, hsa-mir-568, hsa-mir-544a, hsa-mir-4729, hsa-mir-4736, hsa-mir-378e, hsa-mir-649, hsa-mir-4795, hsa-mir-7848, hsa-mir-100, hsa-mir-1302-9, hsa-mir-4738, hsa-mir-369, hsa-mir-4420, hsa-mir-194-1, hsa-mir-6800, hsa-mir-19a, hsa-mir-942, hsa-mir-3150b, hsa-mir-6859-1,
hsa-mir-6809, hsa-mir-320b-2, hsa-mir-4484, hsa-mir-31, hsa-mir-339, hsa-mir-4434, hsa-mir-12115, hsa-mir-6854, hsa-mir-5189, hsa-mir-587, hsa-mir-4517, hsa-mir-3153, hsa-mir-935, hsa-mir-4700, hsa-mir-4706, hsa-mir-1243, hsa-mir-6721, hsa-mir-6771, hsa-mir-29b-2, hsa-mir-671, hsa-mir-181b-1, hsa-mir-6740, hsa-mir-6848, hsa-mir-6832, hsa-mir-10397,
hsa-mir-6069, hsa-mir-9-1, hsa-mir-4489, hsa-mir-548bb, hsa-mir-27a, hsa-mir-6073, hsa-mir-3150a, hsa-mir-1284, hsa-mir-3619, hsa-mir-3115, hsa-mir-8057, hsa-mir-539, hsa-mir-4466, hsa-mir-548z, hsa-mir-545, hsa-mir-584, hsa-mir-6871, hsa-mir-155, hsa-mir-548aa-2, hsa-mir-34a, hsa-mir-11181, hsa-mir-591, hsa-mir-3198-2, hsa-mir-3183, hsa-mir-19b-1,
hsa-mir-561, hsa-mir-212, hsa-mir-7109, hsa-mir-4312, hsa-mir-6754, hsa-mir-4537, hsa-mir-124-1, hsa-mir-1273h, hsa-mir-491, hsa-mir-6510, hsa-mir-1286, hsa-mir-761, hsa-mir-6717, hsa-mir-3935, hsa-mir-148a, hsa-mir-541, hsa-mir-4539, hsa-mir-4647, hsa-mir-4425, hsa-mir-655, hsa-mir-181a-1, hsa-mir-4295, hsa-mir-3186, hsa-mir-4999, hsa-mir-4477a,
hsa-mir-7846, hsa-mir-495, hsa-mir-17, hsa-mir-320c-2, hsa-mir-320e, hsa-mir-4485, hsa-mir-26b, hsa-mir-1233-2, hsa-mir-200c, hsa-mir-326, hsa-mir-10393, hsa-mir-936, hsa-mir-24-2, hsa-mir-4638, hsa-mir-12119, hsa-mir-3133, hsa-mir-6775, hsa-mir-5187, hsa-mir-3134, hsa-mir-3200, hsa-mir-941-1, hsa-mir-759, hsa-mir-3682, hsa-mir-589, hsa-mir-4732,
hsa-mir-1302-2, hsa-mir-548t, hsa-mir-5692b, hsa-mir-4796, hsa-mir-1260b, hsa-mir-3085, hsa-mir-1976, hsa-mir-1909, hsa-mir-3064, hsa-mir-548at, hsa-mir-600, hsa-mir-4505, hsa-mir-5684, hsa-mir-6766, hsa-mir-16-1, hsa-mir-4651, hsa-mir-3131, hsa-mir-8070, hsa-mir-223, hsa-mir-660, hsa-mir-7844, hsa-mir-4789, hsa-mir-3917, hsa-mir-3152, hsa-mir-215,
hsa-mir-132, hsa-mir-335, hsa-mir-10399, hsa-mir-6872, hsa-mir-4513, hsa-mir-1302-11, hsa-mir-1273c, hsa-mir-6511a-1, hsa-mir-7847, hsa-mir-9851, hsa-mir-6804, hsa-mir-1271, hsa-mir-6825, hsa-mir-4269, hsa-mir-4644, hsa-mir-410, hsa-mir-3680-1, hsa-mir-377, hsa-mir-1469, hsa-mir-4441, hsa-let-7c, hsa-mir-1238, hsa-mir-765, hsa-mir-4251, hsa-mir-3117,
hsa-mir-4435-2, hsa-mir-145, hsa-mir-1302-8, hsa-mir-4715, hsa-mir-4252, hsa-mir-3960, hsa-mir-6516, hsa-mir-3662, hsa-mir-4435-1, hsa-mir-6889, hsa-mir-3944, hsa-mir-3650, hsa-mir-648, hsa-mir-548c, hsa-mir-11401, hsa-mir-3126, hsa-mir-5696, hsa-mir-4439, hsa-mir-6784, hsa-mir-6770-1, hsa-mir-941-3, hsa-mir-10526, hsa-mir-630, hsa-mir-4310, hsa-mir-4648,
hsa-mir-3165, hsa-mir-4487, hsa-mir-4519, hsa-mir-3664, hsa-mir-3188, hsa-mir-3909, hsa-mir-101-2, hsa-mir-487b, hsa-mir-6888, hsa-mir-18a, hsa-mir-1302-5, hsa-mir-3929, hsa-mir-6813, hsa-mir-15a, hsa-mir-4695, hsa-mir-409, hsa-mir-607, hsa-mir-4538, hsa-mir-142, hsa-mir-4639, hsa-mir-543, hsa-mir-548s, hsa-mir-571, hsa-mir-1236, hsa-mir-3180-5,
hsa-mir-6827, hsa-mir-1913, hsa-mir-1972-2, hsa-mir-141, hsa-mir-3151, hsa-mir-656, hsa-mir-324, hsa-mir-4685, hsa-mir-5698, hsa-mir-188, hsa-mir-6741, hsa-mir-23a, hsa-mir-6515, hsa-mir-5000, hsa-mir-4640, hsa-mir-5193, hsa-mir-2277, hsa-mir-6853, hsa-mir-4804, hsa-mir-4663, hsa-mir-362, hsa-mir-4672, hsa-mir-585, hsa-mir-500b, hsa-mir-4674,
hsa-mir-4777, hsa-mir-3691, hsa-mir-3122, hsa-mir-3614, hsa-mir-451a, hsa-mir-4645, hsa-mir-6764, hsa-mir-4803, hsa-mir-1234, hsa-mir-4518, hsa-mir-20a
